Organism: Drosophila melanogaster
Source: FlyEnrichr library GO Biological Process GeneRIF Predicted zscore
Set type: genes predicted for the term from their co-expression with genes already linked to it

Genes (42):
- Nrg (Neuroglian)
- Fas3 (Fasciclin 3)
- en (engrailed)
- Sxl (Sex lethal)
- jing (jing)
- ed (echinoid)
- Toll-7 (Toll-7)
- dlp (dally-like)
- shg (shotgun)
- hth (homothorax)
- Inx2 (Innexin 2)
- hbs (hibris)
- nkd (naked cuticle)
- wg (wingless)
- sinu (sinuous)
- drl (derailed)
- Sema2b (Semaphorin 2b)
- ogre (optic ganglion reduced)
- EcR (Ecdysone receptor)
- hid (head involution defective)
- ab (abrupt)
- nmo (nemo)
- fz2 (frizzled 2)
- S (Star)
- tara (taranis)
- emc (extra macrochaetae)
- rg (rugose)
- aPKC (atypical protein kinase C)
- mav (maverick)
- Sema1a (Semaphorin 1a)
- chn (charlatan)
- comm (commissureless)
- Ten-a (Tenascin accessory)
- Cip4 (Cdc42-interacting protein 4)
- AGO1 (Argonaute-1)
- noc (no ocelli)
- Traf6 (TNF-receptor-associated factor 6)
- CtBP (C-terminal Binding Protein)
- trn (tartan)
- grn (grain)
- Eph (Eph receptor tyrosine kinase)
- fj (four-jointed)

Gene set: negative regulation of protein secretion (GO:0050709)
